Organism: Mus musculus
Source: miEAA, miRBase Seed family mature

microRNAs (6):
mmu-miR-291a-3p, mmu-miR-294-3p, mmu-miR-295-3p, mmu-miR-302a-3p, mmu-miR-302b-3p, mmu-miR-302d-3p

microRNA set: AAGUGCU
